Charcot-Marie-Tooth disease type 1E
Homo sapiens, Orphanet rare diseases and associated genes

A rare subtype of CMT1 characterized by a variable clinical presentation. Onset within the first two years of life with a delay in walking is not uncommon; however, onset may occur later. CMT1E is caused by point mutations in the PMP22 (17p12) gene. The disease severity depends on the particular PMP22 mutation, with some cases being very mild and even resembling hereditary neuropathy with liability to pressure palsies, while others having an earlier onset with a more severe phenotype (reminiscent of Dejerine-Sottas syndrome) than that seen in CMT1A, caused by gene duplication. These severe cases may also report deafness and much slower motor nerve conduction velocities compared to CMT1A patients.

Identifier: ORPHA:90658
Parent terms: is a Rare syndromic genetic deafness; is a Charcot-Marie-Tooth disease type 1

Associated genes (1):
- PMP22 (peripheral myelin protein 22): disease-causing germline mutation(s), PMID:20301384
